GTEx eQTL 2025
Organism: Homo sapiens
Source: Harmonizome
Significance values for all gene-SNP pairs testing likelihood that SNP affects gene expression

chr9_105702147_T_C_b38: TMEM38B
  SNP on Chromosome 9 (Genotype Tissue Expression, rs7029200)
chr5_178687511_G_C_b38: ZNF354A, CLK4
  SNP on Chromosome 5 (Genotype Tissue Expression, rs55653648)
chr18_79989211_G_T_b38: TXNL4A
  SNP on Chromosome 18 (Genotype Tissue Expression, rs8094677)
chr9_77176520_C_T_b38: VPS13A
  SNP on Chromosome 9 (Genotype Tissue Expression, rs72740387)
chr11_831809_T_G_b38: CD151
  SNP on Chromosome 11 (Genotype Tissue Expression, rs1130276)
chr6_32667428_C_T_b38: HLA-DQB2
  SNP on Chromosome 6 (Genotype Tissue Expression, rs9274573)
chr6_32636787_C_T_b38: HLA-DQA2
  SNP on Chromosome 6 (Genotype Tissue Expression, rs9272362)
chr16_56258209_C_T_b38: GNAO1
  SNP on Chromosome 16 (Genotype Tissue Expression, rs2169800)
chr12_6467693_T_C_b38: VAMP1
  SNP on Chromosome 12 (Genotype Tissue Expression, rs2532491)
chr3_10124948_A_C_b38: BRK1
  SNP on Chromosome 3 (Genotype Tissue Expression, rs66514627)
chr2_75162366_G_A_b38: TACR1
  SNP on Chromosome 2 (Genotype Tissue Expression, rs3771846)
chr4_44620818_T_C_b38: GUF1
  SNP on Chromosome 4 (Genotype Tissue Expression, rs1595658)
chr5_136148500_C_T_b38: SMIM32
  SNP on Chromosome 5 (Genotype Tissue Expression, rs7716988)
chr16_50080644_C_A_b38: HEATR3
  SNP on Chromosome 16 (Genotype Tissue Expression, rs2160571)
chr7_76565703_G_A_b38: POMZP3
  SNP on Chromosome 7 (Genotype Tissue Expression, rs11772694)
chr7_100363571_A_G_b38: PILRB
  SNP on Chromosome 7 (Genotype Tissue Expression, rs6955367)
chr4_78552369_T_C_b38: ANXA3
  SNP on Chromosome 4 (Genotype Tissue Expression, rs13142813)
chr4_39450879_T_C_b38: RPL9
  SNP on Chromosome 4 (Genotype Tissue Expression, rs2687969)
chr1_17346607_C_T_b38: PADI4
  SNP on Chromosome 1 (Genotype Tissue Expression, rs35210719)
chr12_63676644_T_C_b38: RXYLT1
  SNP on Chromosome 12 (Genotype Tissue Expression, rs7315012)
chr9_14689747_G_C_b38: ZDHHC21
  SNP on Chromosome 9 (Genotype Tissue Expression, rs2382478)
chr11_74948257_A_T_b38: XRRA1
  SNP on Chromosome 11 (Genotype Tissue Expression, rs9787897)
chr5_142114049_T_C_b38: NDFIP1
  SNP on Chromosome 5 (Genotype Tissue Expression, rs4912804)
chr7_66295242_C_G_b38: CRCP
  SNP on Chromosome 7 (Genotype Tissue Expression, rs7791891)
chr9_112474583_C_T_b38: HSDL2
  SNP on Chromosome 9 (Genotype Tissue Expression, rs62567813)
chr15_76638464_C_A_b38: SCAPER
  SNP on Chromosome 15 (Genotype Tissue Expression, rs11072610)
chr1_155305936_C_T_b38: HCN3, PKLR
  SNP on Chromosome 1 (Genotype Tissue Expression, rs10908461)
chr2_27090014_A_G_b38: CGREF1, KHK
  SNP on Chromosome 2 (Genotype Tissue Expression, rs6547413)
chrX_35802308_C_T_b38: MAGEB16
  SNP on Chromosome X (Genotype Tissue Expression, rs1410961)
chr6_32659708_T_C_b38: HLA-DQB2
  SNP on Chromosome 6 (Genotype Tissue Expression, rs9273432)
